right lung rudiment mesenchyme
Mus musculus, Alliance of Genome Resources curated wild-type expression

Identifier: EMAPA:16734
Parent terms: is a lung rudiment mesenchyme; part of right lung rudiment
Aspect: anatomical structure

Genes expressed here (12):
- Aldh1a2 (aldehyde dehydrogenase family 1, subfamily A2): (TS15, RNA in situ) PMID:10862743; (TS16, RNA in situ) PMID:10862743
- Col18a1 (collagen, type XVIII, alpha 1): (TS17, immunohistochemistry) PMID:11290296
- Epha4 (Eph receptor A4): (TS19, RNA in situ) PMID:12617806
- Fgf10 (fibroblast growth factor 10): (TS19, RNA in situ) PMID:10330503; (TS19, RNA in situ) PMID:9428423; 1 more
- Foxf1 (forkhead box F1): (TS17, RNA in situ) PMID:11493558; (TS19, RNA in situ) PMID:11493558
- Hoxa1 (homeobox A1): (TS17, RNA in situ) PMID:22711520; (TS19, RNA in situ) PMID:22711520
- Hoxa5 (homeobox A5): (TS19, RNA in situ) PMID:22711520
- Hoxb8 (homeobox B8): (TS19, RNA in situ) PMID:22711520
- Nr2f2 (nuclear receptor subfamily 2, group F, member 2): (TS19, RNA in situ) PMID:10862743
- Ntn1 (netrin 1): (TS19, RNA in situ) PMID:15186747
- Ptch1 (patched 1): (TS19, RNA in situ) PMID:11493558
- Spry4 (sprouty RTK signaling antagonist 4): (TS19, RNA in situ) PMID:10330503
